Organism: Xenopus tropicalis
Source: Gene Ontology annotations
Aspect: molecular function
Evidence codes: IBA biological aspect of ancestor; IEA electronic annotation; ISS sequence or structural similarity

Genes annotated directly (1):
- slc17a7 (solute carrier family 17 (vesicular glutamate transporter), member 7): enables, ISS

Genes annotated directly: enables, IEA; IBA (6):
- best2 (bestrophin 2)
- clcn7
- XB22062446
- best3 (bestrophin 3)
- best1 (bestrophin 1)
- best4 (bestrophin 4)

Genes annotated directly: enables, IEA (11):
- cftr (cystic fibrosis transmembrane conductance regulator)
- clcn3
- clcn4
- clcn5
- clcn6
- clcnka
- gabrb1 (gamma-aminobutyric acid (GABA) A receptor, beta 1)
- gabrb2 (gamma-aminobutyric acid type A receptor beta2 subunit)
- gabrb3 (gamma-aminobutyric acid (GABA) A receptor, beta 3)
- LOC100496398 (gamma-aminobutyric acid type A receptor subunit theta)
- ttyh3 (tweety family member 3)

Genes annotated directly: enables, IBA (4):
- clcc1
- LOC100487926 (uncharacterized LOC100487926)
- LOC100488828
- mfsd8 (major facilitator superfamily domain containing 8)

Further genes annotated to more specific terms (23):
- XB5799637 (provisional ortholog of gamma-aminobutyric acid type A receptor subunit pi)
- tmc4
- clca1
- pacc1
- clca4
- gabra1 (gamma-aminobutyric acid (GABA) A receptor, alpha 1)
- clca2
- glra3 (glycine receptor alpha 3)
- ttyh1 (tweety family member 1)
- LOC116412401
- clcn1
- ano1
- clca1.3
- glra2 (glycine receptor alpha 2)
- ttyh2 (tweety family member 2)
- clca1.2
- gabrp (gamma-aminobutyric acid (GABA) A receptor, pi)
- clcnkb
- glra1 (glycine receptor alpha 1)
- glrb (glycine receptor beta)
- clcn2
- gabrg2 (gamma-aminobutyric acid (GABA) A receptor, gamma 2)
- ano2

GO term: chloride channel activity
Enables the energy-independent facilitated diffusion of a chloride ion through a transmembrane aqueous pore or channel.
Identifier: GO:0005254
Parent terms: is a monoatomic anion channel activity; is a chloride transmembrane transporter activity
Child terms with annotated genes: intracellularly calcium-gated chloride channel activity (10); voltage-gated chloride channel activity (10); intracellularly ATP-gated chloride channel activity (1); extracellularly glycine-gated chloride channel activity (4); GABA-gated chloride ion channel activity (4); pH-gated chloride channel activity (1); volume-sensitive chloride channel activity (3)
